L-proline biosynthetic process
Dictyostelium discoideum, Gene Ontology annotations

The chemical reactions and pathways resulting in the formation of L-proline, an L-enantiomer of a chiral, cyclic, nonessential alpha-amino acid found in peptide linkage in proteins.

Identifier: GO:0055129
Parent terms: is a L-proline metabolic process; is a glutamate family amino acid biosynthetic process
Aspect: biological process
Evidence codes: IBA biological aspect of ancestor; IEA electronic annotation; ISS sequence or structural similarity

Genes annotated directly (3):
- DDB_G0288671 (PCA reductase): involved in, IEA; IBA
- DDB_G0269410 (PCA reductase): involved in, IEA; ISS; IBA
- oatA (ornithine 5-aminotransferase): involved in, IEA
